Compound: P19P
Species: Homo sapiens
Database: Probes & Drugs

Targets (6):
- LYN (LYN proto-oncogene, Src family tyrosine kinase): biochemical pActivity 7.36
- CRBN (cereblon): cellular pActivity 7.54
- KDR (kinase insert domain receptor): biochemical pActivity 6.36
- ABL1 (ABL proto-oncogene 1, non-receptor tyrosine kinase): biochemical pActivity 7.88
- BCR (BCR activator of RhoGEF and GTPase): cellular pActivity 7.54
- SRC (SRC proto-oncogene, non-receptor tyrosine kinase): biochemical pActivity 5.59
